# GOBP_POSITIVE_REGULATION_OF_TOLERANCE_INDUCTION

Organism: Homo sapiens
Source: MSigDB 2026.2.Hs, GO biological process

positive regulation of tolerance induction

Members (7):
FOXJ1 HLA-G IRAK3 LILRB2 LILRB4 NR5A2 TGFBR2

Exact source: GO:0002645
